# negative regulation of circadian sleep/wake cycle, non-REM sleep

Organism: Mus musculus
Source: Gene Ontology annotations
Aspect: biological process
Evidence codes: IEA electronic annotation; ISO sequence orthology

Any process that stops, prevents or reduces the duration or quality of non-rapid eye movement (NREM) sleep.

Genes annotated directly (3):
- Ada (adenosine deaminase): involved in, ISO
- Adora1 (adenosine A1 receptor): involved in, ISO; IEA
- Ptger1 (prostaglandin E receptor 1 (subtype EP1)): involved in, ISO; IEA

Identifier: GO:0042323
Synonyms: down regulation of circadian sleep/wake cycle, non-REM sleep; down-regulation of circadian sleep/wake cycle, non-REM sleep; downregulation of circadian sleep/wake cycle, non-REM sleep; negative regulation of non-REM sleep
Parent terms: is a negative regulation of circadian sleep/wake cycle, sleep; is a regulation of circadian sleep/wake cycle, non-REM sleep
Regulates: negatively regulates circadian sleep/wake cycle, non-REM sleep
